Compound: benzo[a]pyrene
Species: Homo sapiens
Database: DSigDB
Evidence: PubChem bioassay activity

Targets (13):
- AHR (aryl hydrocarbon receptor): Potency 1.2433 uM; AhR Potency (uM) 1.97053 uM
- AR (androgen receptor): AR Potency (uM) 0.221097 uM; Ratio Potency (uM) 5.60115 uM
- ARRB1 (arrestin beta 1)
- DRD2 (dopamine receptor D2)
- ESR1 (estrogen receptor 1): ER Potency (uM) 0.847064 uM; Potency 0.8802 uM
- GMNN (geminin DNA replication inhibitor): Potency 20.5962 uM
- HSPB1 (heat shock protein family B (small) member 1): Ratio Potency (uM) 4.12044 uM
- NFE2L2 (NFE2 like bZIP transcription factor 2): Ratio Potency (uM) 6.47515 uM
- NR1H4 (nuclear receptor subfamily 1 group H member 4): Ratio Potency (uM) 3.53409 uM
- NR3C1 (nuclear receptor subfamily 3 group C member 1): Ratio Potency (uM) 2.80723 uM
- PPARD (peroxisome proliferator activated receptor delta): Ratio Potency (uM) 2.40775 uM
- PPARG (peroxisome proliferator activated receptor gamma): Ratio Potency (uM) 4.28165 uM
- VDR (vitamin D receptor): Ratio Potency (uM) 3.7435 uM
